Set: TG(18:1(9Z)/20:4(8Z,11Z,14Z,17Z)/20:3(5Z,8Z,11Z))
Species: Homo sapiens
Database: Harmonizome dataset HMDB Metabolites of Enzymes
Link: http://www.hmdb.ca/metabolites/HMDB50203
Set type: metabolite
Association: protein-metabolite associations by manual literature curation
Measurement: association by literature curation

Genes (34):
- MOGAT3 (monoacylglycerol O-acyltransferase 3)
- CETP (cholesteryl ester transfer protein)
- LPL (lipoprotein lipase)
- CPT2 (carnitine palmitoyltransferase 2)
- PLB1 (phospholipase B1)
- CES1 (carboxylesterase 1)
- MTTP (microsomal triglyceride transfer protein)
- APOC3 (apolipoprotein C3)
- CPT1B (carnitine palmitoyltransferase 1B)
- P4HB (prolyl 4-hydroxylase subunit beta)
- PNLIPRP2 (pancreatic lipase related protein 2 (gene/pseudogene))
- APOA1 (apolipoprotein A1)
- LIPF (lipase F, gastric type)
- APOA5 (apolipoprotein A5)
- SLC27A1 (solute carrier family 27 member 1)
- CPT1A (carnitine palmitoyltransferase 1A)
- MOGAT1 (monoacylglycerol O-acyltransferase 1)
- LIPA (lipase A, lysosomal acid type)
- DGAT2 (diacylglycerol O-acyltransferase 2)
- LIPG (lipase G, endothelial type)
- PNLIPRP1 (pancreatic lipase related protein 1)
- APOE (apolipoprotein E)
- MGLL (monoglyceride lipase)
- PNLIP (pancreatic lipase)
- APOB (apolipoprotein B)
- DGAT1 (diacylglycerol O-acyltransferase 1)
- PNPLA4 (patatin like domain 4, phospholipase and triacylglycerol lipase)
- CEL (carboxyl ester lipase)
- LIPC (lipase C, hepatic type)
- CD36 (CD36 molecule (CD36 blood group))
- PNPLA3 (patatin like domain 3, 1-acylglycerol-3-phosphate O-acyltransferase)
- LIPE (lipase E, hormone sensitive type)
- APOA4 (apolipoprotein A4)
- MOGAT2 (monoacylglycerol O-acyltransferase 2)
